BHLHE41 (basic helix-loop-helix family member e41)
Homo sapiens, ChEA3 tissue library, all tissues

Content: genes co-expressed with the factor in samples of this tissue

Co-expressed genes (300):
SLCO2B1, MCF2L, C1QB, PADI2, SPP1, PALD1, DOCK4, P2RY12, BIN1, CSF1R, NDRG2, RASSF4, TMIGD3, ABR, NR1D1, TEF, CRYAB, RYR1, PLXDC2, GLDN, THRA, CYFIP1, SYNPO, TLN2, PLEKHB1,
SHISA4, C3, SCN1B, GPRC5B, C1QC, TPPP, SIRPA, ADORA1, SSPN, DNAJB2, DENND3, DBNDD2, EPB41L2, CARNS1, FA2H, SORT1, OTUD1, ABLIM2, TRPM2, SCN4B, FGF1, VSIG4, SRGAP2, COBL, RHOQ,
PTGDS, FCGR1A, LGI3, ATP1A2, NFIX, SPARCL1, HSPB8, NFE2L1, IDS, GFAP, DCAF6, DAAM2, PAQR6, ZCCHC24, HHATL, PLEKHM2, MBP, ABCA2, GSN, PFKFB3, HIPK2, TOM1L2, CBX7, ZBTB47, CD81,
MTURN, SLN, KLF9, TP53INP2, KCNJ10, AQP4, AMPD1, DTNA, MAG, TMOD1, TMOD4, RAPGEF3, AHCYL1, TBC1D9B, SEPTIN4, MYO18A, MYOZ1, CDK18, TXLNB, MINK1, CTSF, TNS3, CASQ1, SNTA1, ARHGEF37,
FMNL2, PDE4DIP, MYBPC2, S100B, PYGM, AQP1, SH3RF3, LYNX1, SMCO1, ASPNAT, ANKRD23, FBXO32, CORO6, RTN4, S100A1, ATP2A1, FXYD1, EPB41L3, CNP, GAS7, MYH2, TPCN1, SLC2A5, MYOT, LHFPL2,
CA3, KCNJ12, PRR18, KLHL38, PPDPFL, MEF2A, SPTBN4, ADSS1, KCNMA1, TRDN, PPP1R3C, PLP1, NFIC, HAPLN2, SNAP25, IL17D, SPRYD3, SV2B, MAOB, C10orf71, MAPRE3, MYF6, MYLK2, CACNA1S, BCL2L2,
ZBTB4, MOG, SLC25A23, FAM168A, NACC2, FAIM2, TNNI2, MT-ND3, MAP4, MAP6D1, MBNL2, CKM, KCTD12, SLC6A17, KCNJ9, MTSS2, FMNL3, TTYH2, HTRA1, TUBB4A, GABARAPL1, EPB41L1, TREM2, PEBP4, KIF1C,
TMEM151A, MYRF, PRNP, SHTN1, KCNS1, PPP1R3A, ATP2A2, FCGR1CP, EPDR1, TRIM54, LMTK1, GPR34, ERMN, FYCO1, OPTN, TMEM235, PERM1, PDLIM3, SCN4A, UCP3, LRTM2, MYADML2, HSPB6, RPL3L, OSBPL1A,
KIAA1217, DHRS7C, FBP2, PGM1, USF2, SMTNL1, ASB10, PACS2, RHBDF2, TCEAL6, SLC12A5, KCNT1, ITPKB, COX6A2, SH3TC1, WBP2, GAA, ASAH1, TOLLIP, MAP1A, SYNM, NT5C1A, PEX5L, ATP1B2, VEGFB,
SYNDIG1, TMEM38A, CD99L2, RASGRF1, PLXNB3, MAP3K10, NCDN, PPP2R2C, NPTN, SPOCK1, KCNC3, MYBPC1, ITPR2, ALPK3, TNNT3, ATP6V1E1, SYN1, SYPL2, TNNC2, PHYHIP, ACO2, LMOD2, RP5-1187M17.10, PGAM2, SLC1A2,
TRIM63, CAMK2B, MT3, SMTNL2, MTUS1, ATP2B2, KCNA2, TNFRSF21, RAB5B, FHL1, CEACAM7, PSAP, LRRC39, PPFIA4, LRRC14B, ANKH, WI2-1896O14.1, MERTK, STAC3, MRAS, NR1D2, PER3, CADM3, PLPP7, HSPA2,
DNM1, ATN1, SCD5, CUEDC1, CLIC5, LRP1, PHKA1, ACTA1, PPARD, ZNF358, TCAP, GABRD, CACNB1, TNNT1, VGLL2, RBFOX1, SYN2, JPH1, XIRP2, CHMP4B, MFSD6, CAMK2A, CH17-472G23.4, TGFA, DLG4
